Disease: Mucocutaneous Lymph Node Syndrome
Species: Homo sapiens
Database: DisGeNET, all sources
UMLS: C0026691
Class: Disease or Syndrome

Score 0.3 or more (4):
FCGR2A, ITPKC, BLK, CD40

Score 0.1 to 0.3 (32):
KCNN2 NEBL CRP DAB1 IRF8 IL1A IL1B IL1RAP IL6 IL10 SGCD TNF MIA BUD31 ATP5MF PTCD1 SETBP1 PREX1 CENPU SLC35F5 MED30 FHAD1 ZNF618 LDLRAD3 MESP2
ZSCAN25 TECRL NAALADL2 MDGA1 ATP5MF-PTCD1 MIA-RAB4B FHAD1-AS1

Score below 0.1, mostly text-mined (334):
MMP9, VEGFA, ALB, CASP3, IL18, ACE, HLA-DRB1, IL1RN, IL4, CD40LG, CCR5, HSPD1, IFNG, IL17A, SMAD3, MBL2, PECAM1, ORAI1, MIR223, CD14, CD68, FCGR2B, FCGR3B, GPT, HLA-B,
HLA-C, HMGB1, S100A9, S100A12, CCL2, CCL3L1, TNFRSF1A, VCAM1, HAMP, NLRP3, RBM45, CCR2, AIF1, CSF3, CYP2C9, ESR1, FCN1, FLT1, HLA-A, HLA-DQA1, HMOX1, IL1R1, IL2, IL2RA, IL6ST,
ISG20, LTA, MEFV, MIF, MMP2, MMP3, MPO, PTX3, S100A8, CCL5, SDC1, SLC8A1, SLC11A1, TGFB1, TGFB2, TGFBR2, TIMP2, VWF, CDR3, TRIP10, ABCC4, NOD1, FOXP3, HSPA14, FBLIM1,
RETN, GOPC, SEMA6A, LINC01194, MIR145, ABO, ACHE, ADA, ADM, AGER, JAG1, AGT, AGTR1, AKT1, ANGPT1, ANGPT2, APOB, AQP1, STS, VPS51, CACNB2, CASP4, CAT, SEPTIN7, CEACAM5,
CHI3L1, CCR3, COL11A2, MAPK14, CCN2, CTLA4, CTNNB1, CYP2E1, ELAVL2, ELN, EPHB2, ERBB2, BPTF, FCER2, VEGFD, FUT1, GAPDH, GATA3, KAT2A, GLB1, GLS, NR3C1, CXCL2, GZMB, HGF,
HIF1A, HLA-DOA, HLA-DOB, HLA-DPB1, HLA-DQB2, HLA-E, HLA-G, HP, HSD11B2, HSPA5, TNC, ICAM1, IGF1R, IL7, CXCL8, IL12B, IL15, INSR, ITPR3, KDR, KIR2DL2, KIR3DL2, KLRC1, LDHA, SMAD1,
SMAD5, SMAD6, SMAD7, MICB, MMP11, MMP12, MMP13, MT-CO2, MYO5B, NCAM1, NFATC1, NFATC2, NGF, NOS2, NOTCH4, NR4A2, OLR1, OTX2, SERPINE1, PDCD1, PDE2A, PGK1, SERPINA1, PLCB4, PPARD,
PPARG, PRF1, MAPK1, MAPK3, MAP2K7, PTGS2, NECTIN1, RELA, RPL17, SAG, SCN3A, CCL4, CCL17, SELE, SELP, ST6GAL1, SIX1, SNCA, SRC, STAT1, SULT1A1, ABCC8, SYT1, TAC1, TBXA2R,
ZEB1, TRBV20OR9-2, TFRC, THBD, TIMP1, TIMP4, TLR1, TLR2, TLR4, TNFAIP3, TP53, TUBA3C, TNFSF4, TNFRSF4, TYK2, UCP2, VDR, VEGFC, SEMA3B, PRRC2A, ABHD16A, PLA2G7, FGF23, NCOA1, BECN1,
TNFSF13, CD84, NR1I2, SOCS3, SPAG9, MAP7, FCMR, COPB2, STOML1, AIM2, CCL4L2, SPATA2, WDR1, ATP6AP2, TLR6, ANP32B, POSTN, TNFSF13B, HCP5, UTS2, LILRB4, ADAMTS13, SP140, NLRP1, KLRK1,
NMNAT2, PLCB1, PHLPP1, AMACR, GCA, POT1, FGF21, TRBV6-5, PYCARD, CD209, IL22, SUCO, IL23A, ADA2, IL17D, TET2, PBK, MYDGF, BTNL2, CD177, PELI1, NLRC4, IL21, CDH22, CLEC7A,
EBF2, GORASP1, P2RY12, WNK1, VKORC1, GGCT, NLRX1, GSDMD, ULBP1, ZBP1, SYTL1, ABCC11, NLRP12, CLEC6A, SFXN1, C1QTNF1, GRIN3A, LRG1, TPH2, HT, SAMD9L, IL27, CERS6, OR10A4, NLRP14,
LCE3B, LCE3C, PEAR1, IL31, CCL4L1, MIRLET7I, MIR125A, MIR134, MIR146A, MIR155, MIR182, MIR183, MIR186, MIR200C, MIR21, MIR222, MIR27A, MIR27B, MIR31, MIR320A, MIR371A, WG, TIFAB, MIR483, BRD7P2,
MIR671, KIR2DS2, CD24, AD12, RPL17-C18orf32, KLRC4-KLRK1, MIR4515, MTCO2P12, LINC02605
